BDP1 (Saccharomyces cerevisiae): relations recorded in curated interaction databases

BDP1 interacts with BRF1 (BioGRID) [PMID 7568218, 8662956, 16551611, 19086269, 24277937, 26055328]; MAF1 (IntAct) [PMID 16554755]; SSA1 (IntAct) [PMID 19536198]; SSA2 (IntAct) [PMID 19536198]; SUB1 (BioGRID) [PMID 19706510]; TAF6 (BioGRID) [PMID 12052880].
BDP1 is in a complex with BRF1 (IntAct) [PMID 14681455, 23063749].